Set: regulation of cell maturation (GO:1903429)
Species: Drosophila melanogaster
Database: FlyEnrichr library GO Biological Process 2018
Set type: genes annotated to a Gene Ontology biological process

Genes (22):
exu par-1 cnc swa Pka-C1 TER94 spn-F mira bic Rop stau cup Khc enc mago spn-E tsu Rab11 mael aub Syx1A Syt1
